PMC5997132 F4
Homo sapiens, Enrichr library PFOCR Pathways 2023

Study: PMC5997132
Set type: genes read from a pathway figure of a published paper
Resource: https://pfocr.wikipathways.org/

Genes (9):
ANGPTL4 BAG3 CD47 CIP2A CTSB CXCR4 FRMD4A HAS2 SOX4
